hypomagnesemia
Homo sapiens, Harmonizome dataset GeneRIF Biological Term Annotations

An abnormally decreased magnesium concentration in the blood. (Human Phenotype Ontology, HP_0002917)

Set type: biological term
Association: gene-biological term associations from literature-supported statements describing functions of genes
Measurement: association by literature curation

Genes (7):
- TRPM6 (transient receptor potential cation channel subfamily M member 6)
- CLDN16 (claudin 16)
- GATA3 (GATA binding protein 3)
- MT-ND4L (mitochondrially encoded NADH 4L dehydrogenase)
- MT-TI (mitochondrially encoded tRNA isoleucine)
- CLDN19 (claudin 19)
- KCNA1 (potassium voltage-gated channel subfamily A member 1)
